Relations of Saccharomyces cerevisiae MEI4 in curated interaction databases, through Pathway Commons

MEI4 interacts with REC114 (IntAct/BioGRID) [PMID 14992724, 16783010, 17558514]; REV1 (BioGRID) [PMID 23550131]; SPO11 (IntAct) [PMID 17558514].
MEI4 is in a complex with REC114 (IntAct) [PMID 14681455].